# protein ADP-ribosyltransferase-substrate adaptor activity

Organism: Bos taurus
Source: Gene Ontology annotations
Aspect: molecular function
Evidence codes: IEA electronic annotation; ISS sequence or structural similarity

An enzyme-substrate adaptor that bings together a protein ADP-ribosyl transferase and its substrate.

Genes annotated directly (4):
- DTX3L (deltex E3 ubiquitin ligase 3L): enables, IEA
- HPF1 (histone PARylation factor 1): enables, ISS
- NMNAT1 (nicotinamide nucleotide adenylyltransferase 1): enables, IEA
- NMNAT2 (nicotinamide nucleotide adenylyltransferase 2): enables, ISS

Identifier: GO:0140768
Parent terms: is a enzyme-substrate adaptor activity
